leukotriene A4 metabolic process (GO:1901751)
Homo sapiens, miEAA, GO Annotations indirect mature

microRNAs (2):
hsa-miR-185-5p, hsa-miR-195-5p
